microRNA set: positive regulation of interleukin-17 production
Species: Homo sapiens
Database: miEAA, miRPathDB GO Biological process mature

microRNAs (3):
hsa-miR-146a-5p, hsa-miR-21-5p, hsa-miR-130a-3p
